Organism: Caenorhabditis elegans
Source: WormCat

Genes (54):
- rsp-2 (putative splicing factor, arginine/serine-rich 2)
- F10B5.2 (Protein AAR2 homolog)
- smu-2 (Smu-2 suppressor of mec-8 and unc-52 protein)
- cpf-1 (Cleavage stimulation factor 50 kDa subunit)
- Y57G11A.5 (RRM domain-containing protein)
- gmn-1 (Geminin homolog)
- rsp-4 (putative splicing factor, arginine/serine-rich 4)
- sap-49 (Splicing factor 3B subunit 4)
- prp-3 (U4/U6 small nuclear ribonucleoprotein Prp3)
- prp-39 (Pre-mRNA-processing factor 39)
- K07F5.14 (NUC153 domain-containing protein)
- sftb-2 (PSP proline-rich domain-containing protein)
- repo-1 (Splicing factor 3A subunit 2)
- Y108G3AL.2 (Pre-mRNA-splicing factor 38)
- swp-1 (Protein SWAP;SURP motif domain-containing protein;Suppressor of white apricot N-terminal domain-containing protein)
- luc-7L (LUC7-related splicing factor homolog)
- rsr-1 (PWI domain-containing protein)
- cwc-15 (Spliceosome-associated protein CWC15 homolog)
- isy-1 (Protein isy-1)
- prp-17 (Pre-mRNA-processing factor 17)
- Y119D3B.12 (LUC7 related splicing factor homolog;Luc7-like protein 3)
- prp-9 (Matrin-type domain-containing protein)
- sluh-7 (Pre-mRNA-splicing factor SLU7)
- rsp-6 (putative splicing factor, arginine/serine-rich 6)
- rsp-7 (putative splicing factor, arginine/serine-rich 7)
- sfa-1 (Branchpoint-bridging protein)
- sftb-1 (Splicing factor 3B subunit 1 domain-containing protein)
- uaf-1 (Splicing factor U2AF 65 kDa subunit)
- suf-1 (Suppressor of forked domain-containing protein)
- rsp-1 (putative splicing factor, arginine/serine-rich 1)
- adr-2 (Double-stranded RNA-specific adenosine deaminase adr-2)
- rsp-3 (putative splicing factor, arginine/serine-rich 3)
- syf-2 (Pre-mRNA-splicing factor syf-2)
- wbp-4 (U1-type domain-containing protein)
- syf-1 (Pre-mRNA-splicing factor SYF1)
- rnp-5 (RRM domain-containing protein)
- mfap-1 (Microfibrillar-associated protein 1)
- syf-3 (Pre-mRNA-splicing factor Syf1/CRNKL1-like C-terminal HAT-repeats domain-containing protein)
- rsp-8 (RNA-binding protein;RRM domain-containing protein)
- prp-19 (Pre-mRNA-processing factor 19)
- smu-1 (Smu-1 suppressor of mec-8 and unc-52 protein)
- teg-4 (Splicing factor 3B subunit 3)
- rnp-4 (RNA-binding protein rnp-4)
- prp-21 (uncharacterized protein)
- skp-1 (mammalian SKIP (Ski interacting protein) homolog)
- nova-1 (K Homology domain-containing protein;KH domain-containing protein)
- sftb-6 (Splicing factor 3B subunit 6-like protein)
- luc-7L3 (Luc7-like protein 3)
- T20B12.3 (nucleolar complex associated 4)
- rsp-5 (putative splicing factor, arginine/serine-rich 5)
- uaf-2 (RNA-binding protein;Splicing factor U2AF 35 kDa subunit)
- ddx-46 (ATP-dependent RNA helicase PRP5/DDX46/KHDC4 KH domain-containing protein;RNA helicase)
- teg-1 (GYF domain-containing protein)
- tag-4 (DBD_Tnp_Mut domain-containing protein)

Category: mRNA functions: processing: splicing
